TG(20:0/20:4(8Z,11Z,14Z,17Z)/20:0)
Homo sapiens, Harmonizome dataset HMDB Metabolites of Enzymes

Link: http://www.hmdb.ca/metabolites/HMDB46127
Set type: metabolite
Association: protein-metabolite associations by manual literature curation
Measurement: association by literature curation

Genes (34):
- LIPA (lipase A, lysosomal acid type)
- CPT1B (carnitine palmitoyltransferase 1B)
- LIPC (lipase C, hepatic type)
- CPT1A (carnitine palmitoyltransferase 1A)
- MGLL (monoglyceride lipase)
- MTTP (microsomal triglyceride transfer protein)
- LIPE (lipase E, hormone sensitive type)
- SLC27A1 (solute carrier family 27 member 1)
- MOGAT1 (monoacylglycerol O-acyltransferase 1)
- MOGAT3 (monoacylglycerol O-acyltransferase 3)
- APOC3 (apolipoprotein C3)
- CETP (cholesteryl ester transfer protein)
- P4HB (prolyl 4-hydroxylase subunit beta)
- APOA1 (apolipoprotein A1)
- DGAT2 (diacylglycerol O-acyltransferase 2)
- MOGAT2 (monoacylglycerol O-acyltransferase 2)
- APOA5 (apolipoprotein A5)
- LIPF (lipase F, gastric type)
- CPT2 (carnitine palmitoyltransferase 2)
- PNPLA4 (patatin like domain 4, phospholipase and triacylglycerol lipase)
- CES1 (carboxylesterase 1)
- PLB1 (phospholipase B1)
- CEL (carboxyl ester lipase)
- LPL (lipoprotein lipase)
- DGAT1 (diacylglycerol O-acyltransferase 1)
- APOA4 (apolipoprotein A4)
- APOB (apolipoprotein B)
- CD36 (CD36 molecule (CD36 blood group))
- APOE (apolipoprotein E)
- LIPG (lipase G, endothelial type)
- PNLIPRP2 (pancreatic lipase related protein 2 (gene/pseudogene))
- PNLIP (pancreatic lipase)
- PNLIPRP1 (pancreatic lipase related protein 1)
- PNPLA3 (patatin like domain 3, 1-acylglycerol-3-phosphate O-acyltransferase)
